Organism: Homo sapiens
Source: Harmonizome dataset DISEASES Text-mining Gene-Disease Association Evidence Scores
Set type: disease
Association: gene-disease associations from automated text-mining of biomedical literature
Measurement: association by text-mining

Genes (91):
FGF23 PHEX PTH SLC34A3 SLC34A1 ALPG ALPP ALPL MEPE KL CYP27B1 EMP1 DMP1 FAM20C PTHLH VDR SFRP4 FGF1 CLCN5 SLC20A2 MGAM SLC34A2 CALCA SKA1 BGLAP
GALNT3 CASR NHERF1 ENPP1 INS FGFR1 MTOR GLRA2 FGFR4 FAM20B FGF7 CYP24A1 RBM25 MED1 FURIN HYI SOST ALB B2M CSDE1 FRZB IL2 FGF19 LINS1 OCRL
SLC20A1 GOT1 TMPO SLC9A3 TPRG1L CDAN1 GC GOT2 BSND SLC17A1 PPP1R10 LTO1 FAM20A SFRP1 SLC12A3 SRY FGFR3 STC1 CLDN16 DSPP CLCNKB FGF6 KNTC1 ACP3 KCNJ1
TIGAR IGF1 IBSP SEPTIN1 SOX5 GCM2 MB HPX ATP6V0A2 BMP3 GCG GAPDH AVP ATP2B1 ATP6V1B1 SST

Gene set: hypophosphatemia
